Organism: Mus musculus
Source: miEAA, NPInter mature

microRNAs (7):
- mmu-miR-205-5p
- mmu-miR-291a-3p
- mmu-miR-294-3p
- mmu-miR-295-3p
- mmu-miR-302b-3p
- mmu-miR-302c-3p
- mmu-miR-302d-3p

microRNA set: NONMMUG007901
